Organism: Homo sapiens
Source: ChEA3, ARCHS4 co-expression library
Content: the 300 genes whose expression follows the factor's most closely across public RNA-seq samples

Co-expressed genes (300):
RAG2, CD1E, CD1B, TOP2B, DNTT, LEF1, CCR9, UHRF1, TFDP2, CD1A, PITPNM2, OR10R3P, OR10R2, TCF7, PCLO, TP53INP1, OR10K1, IGKV1D-22, CD79B, CD38, IKZF2, MYB, SATB1, IGHV5-78, IGKV1-22,
ELK3, EDEM1, CYP2U1, LDC1P, TTC7A, GTF2IP6, E2F2, HPS4, VPREB3, AOX3P, LDLRAD4, CBFA2T3, TCF3, MDM4, SASS6, RCSD1, MYO18A, IKZF1, PAX5, TCL1B, DTX1, CDK6, PIK3AP1, GAB1, PSMB11,
DUX4L25, UBE2J1, BACH2, UBASH3B, TSPOAP1, CARMIL2, ARPP21, PPP3CB, AOX2P, TMPO, RB1, GALNT7, TAPT1, MSI2, ZCCHC7, GOPC, ZNF608, ERG, HDAC7, H2BC7, ZNF107, SH3TC1, PAG1, IRAG2, ATF5,
VPREB1, NFATC3, SYNE3, CD1C, STIM2, TTC24, MACROH2A1, CCND3, NSD2, TRBV6-6, LRRC14B, ITGA4, MZB1, PDE7A, NEIL3, LCN6, CD79A, SMPD3, CEP128, SAMTOR, BAHCC1, CYFIP2, MSH6, BLACE, HMGB2,
ELOVL4, DDX17, MED13L, GABRA4, LAPTM5, SEPTIN6, MIB1, GRK2, TCL1A, CD19, GTF2IP22, PRSS16, FGF6, LMNB1, H2AC8, TOPBP1, CIITA, APBB1IP, CBX3P9, H1-3, DCK, MAZ, ALDH5A1, H4C13, IGLV4-3,
ADAMTS17, STAG1, BLNK, INCENP, BCL2, TRRAP, PDS5A, MME, CHST15, CDCA7, E2F1, EBF1, H2BC10, IGLL1, RUBCNL, H3C11, HCFC1, KIFC1, ABCD1P5, TBATA, AEBP1, OR52K2, SMC4, LBR, NCAPD2,
SH2D4B, PRKACG, RPL38, RBM33, NPM1P25, SLFN13, RPS6KA1, CMTM1, POLE, TRA2B, TRAV1-1, MDFI, SPN, NIBAN3, SFPQ, PIK3CG, HMHB1, SH2D1A, BMF, UHRF2, NOTCH1, RORC, FABP12, PPP4R3B, SLC7A6,
STT3B, ALG1L5P, ERGIC1, TYMS, ADA, FUS, IGSF10, H2BC3, USP7, CDKN2C, KCNN1, H2BC6, H3C10, CD8B, CNOT1, KIF11, CHD1, ARHGAP42P2, YBX3P1, ARHGEF7, HDAC4, ARID1A, STK26, MCM5, PRAMEF34P,
SEPTIN9, FLI1, OVCH2, H3C4, DOK3, LZTFL1, RPL6P27, ANP32A, ANAPC1, H3C8, ATAD2, H2BC14, H2BC13, PCNA, ZBED4, RRM2P2, ZMIZ1, KLF13, E2F8, KDM3B, H4C1, ATP2A3, TENM1, GAPT, HBS1L,
TUBB, ARHGAP19, SLFN11, DOCK2, H2AX, CTCF, BCL7A, SRSF10, CD8A, H3C7, SP1, SRSF1, PLCG1, H2AC16, CDCA7L, IGHVII-60-1, HNRNPU, MTA2, FAM111A, CGGBP1, HASPIN, H3C2, ETS1, RIC1, RUNX1,
FTH1P23, MRPL49P2, CCL19, H2BC4, HNRNPA1, MCM6, OR10J3, MLXIP, GNA15, PLEKHG1, ZHX2, TMEM131L, RAD21, IGHJ6, IGLC7, CDK9, PRMT6, FGF16, SYK, BCR, TIFA, BCL11B, PLK4, H2AC21, ACTR2,
UBTF, MEX3C, GABPA, ILF3, GFI1, SRSF2, P2RX5, RNASEH2B, ABCD3, CD3E, NRIP1, PMS2, LAIR1, MKI67, MPHOSPH9, ZNF736, SMG1, IFI16, ATP11B, ATP5MC1P3, PTP4A2, PTENP1, H2BC5, ZNF22, HMGB1

Transcription factor: RAG1 (recombination activating 1)
